Relations of Homo sapiens SELENOH in curated interaction databases, through Pathway Commons

SELENOH interacts with ACBD6 (BioGRID) [PMID 33961781]; ACE2 (BioGRID) [PMID 37499664]; ACTA1 (BioGRID) [PMID 35831314]; ARID4A (BioGRID) [PMID 33961781]; ARIH1 (IntAct/BioGRID) [PMID 27565346, 28514442, 33961781]; ATG16L1 (BioGRID) [PMID 30196744]; BMI1 (IntAct) [PMID 34316702]; BRD2 (BioGRID) [PMID 30554943]; CNGA1 (BioGRID) [PMID 33961781]; CPSF6 (BioGRID) [PMID 33961781]; DEFB116 (BioGRID) [PMID 33961781]; E2F4 (BioGRID) [PMID 35253629]; FOXP1 (BioGRID) [PMID 35831314]; FYB1 (IntAct) [PMID 19798671]; GHITM (IntAct/BioGRID) [PMID 28514442, 33961781]; GSX2 (BioGRID) [PMID 33961781]; H2AC11 (BioGRID) [PMID 33961781]; H2AC13 (BioGRID) [PMID 33961781]; H2AC15 (BioGRID) [PMID 33961781]; H2AC16 (BioGRID) [PMID 33961781]; H2AC17 (BioGRID) [PMID 33961781]; HNRNPH1 (BioGRID) [PMID 26760575]; HOOK2 (IntAct) [PMID 34882091]; HTRA4 (IntAct/BioGRID) [PMID 31470122]; KPNA4 (BioGRID) [PMID 35271311].
SELENOH interacts with MAPT (IntAct) [PMID 35063084]; MKRN1 (BioGRID) [PMID 33961781]; MYC (BioGRID) [PMID 35013218]; MYCN (BioGRID) [PMID 35013218]; MYH4 (BioGRID) [PMID 33961781]; PAX5 (BioGRID) [PMID 35831314]; PIGO (BioGRID) [PMID 33961781]; PIP4K2A (IntAct/BioGRID) [PMID 28514442, 33961781]; PPM1G (BioGRID) [PMID 35271311]; PPP1R14C (BioGRID) [PMID 33961781]; PTPRZ1 (BioGRID) [PMID 33961781]; RAF1 (BioGRID) [PMID 36244648]; RMDN3 (BioGRID) [PMID 32877691]; RPGRIP1L (IntAct/BioGRID) [PMID 26638075]; SALL1 (BioGRID) [PMID 33961781]; SHISA6 (BioGRID) [PMID 33961781]; WASHC2A (BioGRID) [PMID 33961781]; ZRANB1 (BioGRID) [PMID 35944360].